# GRHL2 (grainyhead like transcription factor 2)

Organism: Homo sapiens
Source: ChEA3 tissue library, other lower GI
Content: genes co-expressed with the factor in samples of this tissue

Co-expressed genes (299):
SH3YL1, PRKX, ZNF589, STRBP, SLAIN1, PLCB1, TFCP2L1, PLCH1, AK4, RANBP17, BAG5, IL20RA, ANK3, MTARC1, CTNNA2, ACSM3, SORBS2, ST3GAL6, CMYA5, MPPED2, HOMER2, ELP3, SMAD9, NEBL, HIBCH,
MFSD6, LRRC1, APOL4, POC1B, SAT1, EHF, L3MBTL4, ACP3, STEAP4, STX18, TDP1, IDH1, MAP2K6, PPM1H, SLC7A1, B4GALT4, PAPSS1, ALDH6A1, BCKDHB, ZNF611, TMEM260, MCCC2, TTC21B, SQLE, SERPINA5,
OPRK1, CDC14A, GGTA1P, SUDS3, STXBP6, CLMN, CEP70, IKZF2, BTAF1, RAD54B, HGD, ZNF652, TMCC1, NFIB, TRAK1, ABCA12, GRHL1, AC006116.14, SORD, PKP2, FSBP, USP53, NAALADL2, SYT2, PIKFYVE,
NUP153, MARK1, SULT1C5P, USP9X, NT5DC3, PKHD1L1, ESRP1, LONRF3, AMD1, UBE2D2, CNDP2, SIDT1, SNX30, FBXO21, PTPN3, AC006116.13, HOOK1, MYO5C, CFAP44, MPZL2, DLG5, PCCA, ZNF320, HNRNPR, GOLGB1,
XPR1, PHF8, PTK2, GOLGA2P5, KIAA0232, PPP4R2, HERPUD1, NRBF2P1, SLC15A2, EFHC1, PATJ, GOLGA6L9, MERTK, METAP1, SERPINB9, RSRP1, ZNF436, PDZD2, SEC14L1, FRAS1, PDZD8, MIA2, CELSR1, CWH43, PPFIBP1,
SLC35F2, ENTPD3, ANAPC4, COL28A1, MRPL3, DUOX1, TLR5, ASRGL1, VTCN1, FGL1, CKMT2, PGBD2, PPA1, CNST, OTUD7B, AKAP19, SOX17, FAM169A, TMEM101, TPD52L1, MTR, WDR82, ELAPOR1, HOXB3, HLA-DOB,
SLF2, GK5, VLDLR, ATOSA, AFDN, VPS8, LMBR1, PLA2G4A, MTMR12, FRYL, MIOS, SLC16A1, MOGAT1, MBP, GSAP, FRMD4B, MEGF10, PLA2G4F, TM4SF1, MMP26, DNAH11, TM7SF3, CEP192, TRPM6, SLC16A6,
UPK1B, RBM5, MCCC1, ENPP3, EYA2, CDC42SE2, CCDC125, GJB6, ATG16L1, TMEM144, STX19, NFXL1, ROS1, SECISBP2L, TFPI2, THEM4, ACSL5, TFPI, ERI2, THUMPD1, ACP6, ELP2, REPS2, SPRY3, SHTN1,
USP54, KLHL31, SLC25A29, DOCK5, ACSL3, ATG12P2, SLC12A6, ANAPC5, FGD4, SLC39A8, SPEF2, GFM2, DEFB104B, GJB2, PHKB, NEK1, SOX7, FAM47E, TXK, RP11-507K12.1, DEFB104A, ZNF185, RP11-191H23.1, SERINC5, OXCT1,
ZNF626, GREB1, RABGAP1L, ZNF525, TTC17, RAB15, FREM2, GABRP, DENND2C, SRGAP3, TXNDC16, SMS, CNOT11, IGSF11, SPICE1, ATP6V1C2, ZNF737, C9orf152, NKTR, ZNF814, GALNT4, RP11-639F1.3, RHEX, PPP1R9A, CES4A,
TMEM131, PPM1B, CCDC146, HECTD4, NAP1L4P3, ZNF662, BMPR1B, WDR27, KCNK13, AMN1, FAM13C, TESMIN, SLFN13, AFTPH, ZNF440, HMGCR, ADAM22, MPHOSPH9, AC092664.1, CTD-2311M21.2, ZMYM2, ZNF702P, RP11-313P13.4, ATR, RP11-193I22.2,
AF196972.3, RP11-316K19.3, AC010975.2, ZNF799, FSD1L, PLEKHA1, MTAP, XBP1, AC024560.3, BNIP3L, MPHOSPH10, CTC-455F18.3, SLC4A7, ILDR1, GON4L, DBT, CNTN3, PTPRG, AC104651.3, SLC35B3, ZNF224, PRKAG2, SLC44A3, LYPLA1
